GO term: inositol-1,2,4,5-tetrakisphosphate 5-phosphatase activity
Species: Nakaseomyces glabratus CBS 138
Database: Gene Ontology annotations
Description: Catalysis of the reaction: 1D-myo-inositol 1,2,4,5-tetrakisphosphate + H2O = 1D-myo-inositol 1,2,4-trisphosphate + phosphate.
Identifier: GO:1990649
Parent terms: is a inositol tetrakisphosphate phosphatase activity
Aspect: molecular function
Evidence codes: IEA electronic annotation

Genes annotated directly (1):
- INP53 (INP53): enables, IEA
